# L-serine catabolic process

Organism: Danio rerio
Source: Gene Ontology annotations
Aspect: biological process
Evidence codes: IBA biological aspect of ancestor

The chemical reactions and pathways resulting in the breakdown of L-serine.

Genes annotated directly (1):
- sdsl (serine dehydratase-like): involved in, IBA

Identifier: GO:0006565
Synonyms: L-serine breakdown; L-serine catabolism; L-serine degradation
Parent terms: is a L-serine metabolic process; is a amino acid catabolic process; is a proteinogenic amino acid catabolic process
